Hepatitis C virus microRNA miR-122 (HCV MIR122)
Therapeutic Target Database, clinical trial target

Class: Non-coding RNA target

Drugs by highest clinical status
Phase 2: RG-101 (modulator); Miravirsen (modulator)
